Organism: Danio rerio
Source: FishEnrichr library GO Biological Process GeneRIF
Set type: genes linked to the term through PubMed papers that mention both

Genes (11):
acd ago2 atp6v0ca dre-mir-9-1 grna mdm2 mir145 rpl22 rpl22l1 spns1 tp53

Gene list: regulation of cell aging (GO:0090342)
